regulation of striated muscle contraction
Homo sapiens, Harmonizome dataset GO Biological Process Annotations 2015

Any process that modulates the frequency, rate or extent of striated muscle contraction. (Gene Ontology, GO_0006942)

Link: http://amigo.geneontology.org/amigo/term/GO:0006942
Set type: biological process

Genes (56):
UCN GRK2 BMP10 TNNT3 SCN10A HCN4 GSTM2 ADRA1A TNNI1 CAMK2D PLN PDE4D CASQ2 CAV3 PDE5A SLC8A1 GATA4 CASQ1 GJA5 PRKACA PDE4B PIK3CG FKBP1B RGS2 DMD
CLIC2 STC1 CCN2 MYL3 HRC MYBPH NKX2-5 MYBPC3 ATP1B1 SCN5A HDAC4 NOS1 ANK2 RNF207 SMAD7 CACNA1C KCNJ2 ADRA1B MYL2 P2RX4 ATP1A1 ATP1A2 KCNQ1 ADORA1 NPPA
ADRB1 SRI RYR2 GSTO1 ATP2A1 SLC9A1
